urea cycle
Rattus norvegicus, Gene Ontology annotations

The sequence of reactions by which arginine is synthesized from ornithine, then cleaved to yield urea and regenerate ornithine. The overall reaction equation is NH3 + CO2 + aspartate + 3 ATP + 2 H2O = urea + fumarate + 2 ADP + 2 phosphate + AMP + diphosphate.

Identifier: GO:0000050
Synonyms: ornithine cycle; urea biosynthesis; urea biosynthetic process
Parent terms: is a biosynthetic process; is a urea metabolic process
Aspect: biological process
Evidence codes: IBA biological aspect of ancestor; IDA direct assay; IEA electronic annotation; IMP mutant phenotype; ISO sequence orthology; NAS non-traceable author statement

Genes annotated directly (11):
- Htt (huntingtin): acts upstream of or within, ISO
- Arg1 (arginase 1): involved in, IDA PMID:4062872; IBA; IEA
- Arg2 (arginase 2): involved in, IBA; IEA
- Nr1h4 (nuclear receptor subfamily 1, group H, member 4): acts upstream of positive effect, ISO
- Cps1 (carbamoyl-phosphate synthase 1): involved in, IDA PMID:3680220; IDA PMID:4062872
- Otc (ornithine transcarbamylase): involved in, IDA PMID:3680220; IDA PMID:4062872; IEA; ISO
- Fh (fumarate hydratase): acts upstream of, ISO | involved in, IEA; ISO
- Nags (N-acetylglutamate synthase): involved in, IEA; ISO
- Agmat (agmatinase): involved in, IEA
- Ass1 (argininosuccinate synthase 1): involved in, IMP PMID:19491403; IDA PMID:4062872; IBA; IEA; 1 more
- Asl (argininosuccinate lyase): involved in, NAS PMID:2789519; IDA PMID:4062872; IEA
